# NLGN1

Organism: Homo sapiens
Source: miEAA, NPInter mature

microRNAs (5):
hsa-miR-142-3p, hsa-miR-205-5p, hsa-miR-224-5p, hsa-miR-409-5p, hsa-miR-5590-3p
